Organism: Homo sapiens
Source: Harmonizome dataset COMPARTMENTS Text-mining Protein Localization Evidence Scores
Set type: cellular component
Association: protein-cellular component associations from automated text-mining of biomedical literature
Measurement: association by text-mining

Genes (137):
- SERPINE2 (serpin family E member 2)
- DNAH9 (dynein axonemal heavy chain 9)
- DRC4 (dynein regulatory complex subunit 4)
- DRC2 (dynein regulatory complex subunit 2)
- AKAP14 (A-kinase anchoring protein 14)
- IQCB1 (IQ motif containing B1)
- ODAD4 (outer dynein arm docking complex subunit 4)
- TUBA1A (tubulin alpha 1a)
- DNAH5 (dynein axonemal heavy chain 5)
- SPAG6 (sperm associated antigen 6)
- ARL13B (ARF like GTPase 13B)
- DNAH10 (dynein axonemal heavy chain 10)
- BBS7 (Bardet-Biedl syndrome 7)
- TCTN1 (tectonic family member 1)
- DNAI1 (dynein axonemal intermediate chain 1)
- CEP41 (centrosomal protein 41)
- IFT54 (intraflagellar transport 54)
- TTBK2 (tau tubulin kinase 2)
- TPGS1 (tubulin polyglutamylase complex subunit 1)
- DGAT2L6 (diacylglycerol O-acyltransferase 2 like 6)
- BBS4 (Bardet-Biedl syndrome 4)
- TTC8 (tetratricopeptide repeat domain 8)
- IFT22 (intraflagellar transport 22)
- RPGRIP1 (RPGR interacting protein 1)
- PPP1R7 (protein phosphatase 1 regulatory subunit 7)
- TCTN2 (tectonic family member 2)
- RPGR (retinitis pigmentosa GTPase regulator)
- IFT57 (intraflagellar transport 57)
- IFT172 (intraflagellar transport 172)
- MKS1 (MKS transition zone complex subunit 1)
- IFT88 (intraflagellar transport 88)
- BBS1 (Bardet-Biedl syndrome 1)
- AGTPBP1 (ATP/GTP binding carboxypeptidase 1)
- ODAD2 (outer dynein arm docking complex subunit 2)
- DNAJB13 (DnaJ heat shock protein family (Hsp40) member B13)
- DYNC1H1 (dynein cytoplasmic 1 heavy chain 1)
- DNAAF1 (dynein axonemal assembly factor 1)
- C2CD3 (C2 domain containing 3 centriole elongation regulator)
- IPPK (inositol-pentakisphosphate 2-kinase)
- FUZ (fuzzy planar cell polarity protein)
- INVS (inversin)
- TMEM216 (transmembrane protein 216)
- CCDC39 (coiled-coil domain 39 molecular ruler complex subunit)
- CCDC40 (coiled-coil domain 40 molecular ruler complex subunit)
- LCA5 (lebercilin LCA5)
- IGHV1-2 (immunoglobulin heavy variable 1-2)
- DNAAF11 (dynein axonemal assembly factor 11)
- TTLL6 (tubulin tyrosine ligase like 6)
- KIF17 (kinesin family member 17)
- B9D2 (B9 domain containing 2)
- DNAH14 (dynein axonemal heavy chain 14)
- DNAH12 (dynein axonemal heavy chain 12)
- CEP97 (centrosomal protein 97)
- PLEKHN1 (pleckstrin homology domain containing N1)
- DNAH8 (dynein axonemal heavy chain 8)
- SHH (sonic hedgehog signaling molecule)
- RSPH1 (radial spoke head component 1)
- B9D1 (B9 domain containing 1)
- RSPH6A (radial spoke head 6 homolog A)
- TTL (tubulin tyrosine ligase)
- HYDIN (HYDIN axonemal central pair apparatus protein)
- COA8 (cytochrome c oxidase assembly factor 8)
- BBS5 (Bardet-Biedl syndrome 5)
- KIF27 (kinesin family member 27)
- CEP290 (centrosomal protein 290)
- ARL6 (ARF like GTPase 6)
- PACRG (parkin coregulated)
- SSNA1 (SS nuclear autoantigen 1)
- DNAI2 (dynein axonemal intermediate chain 2)
- CALM2 (calmodulin 2)
- CALM3 (calmodulin 3)
- WDR19 (WD repeat domain 19)
- CALM1 (calmodulin 1)
- TUBA4A (tubulin alpha 4a)
- BBS2 (Bardet-Biedl syndrome 2)
- GLI3 (GLI family zinc finger 3)
- TUBD1 (tubulin delta 1)
- CC2D2A (coiled-coil and C2 domain containing 2A)
- EFHC1 (EF-hand domain containing 1)
- RSPH4A (radial spoke head component 4A)
- GLI2 (GLI family zinc finger 2)
- FRMD6 (FERM domain containing 6)
- MARK4 (microtubule affinity regulating kinase 4)
- FNDC3A (fibronectin type III domain containing 3A)
- KIF3A (kinesin family member 3A)
- SPA17 (sperm autoantigenic protein 17)
- TMEM67 (transmembrane protein 67)
- HYLS1 (HYLS1 centriolar and ciliogenesis associated)
- CEP164 (centrosomal protein 164)
- WHRN (whirlin)
- PRPH2 (peripherin 2)
- ARL3 (ARF like GTPase 3)
- LDB3 (LIM domain binding 3)
- ZNF77 (zinc finger protein 77)
- STIL (STIL centriolar assembly protein)
- RAB3C (RAB3C, member RAS oncogene family)
- NPHP4 (nephrocystin 4)
- ODF1 (outer dense fiber of sperm tails 1)
- IFT20 (intraflagellar transport 20)
- OFD1 (OFD1 centriole and centriolar satellite protein)
- CNTLN (centlein)
- NPHP1 (nephrocystin 1)
- CATSPER1 (cation channel sperm associated 1)
- PCNT (pericentrin)
- RAB3B (RAB3B, member RAS oncogene family)
- NEDD9 (neural precursor cell expressed, developmentally down-regulated 9)
- KIF3B (kinesin family member 3B)
- PTMS (parathymosin)
- VPS72 (vacuolar protein sorting 72 homolog)
- TMTC1 (transmembrane O-mannosyltransferase targeting cadherins 1)
- MAPRE1 (microtubule associated protein RP/EB family member 1)
- VANGL2 (VANGL planar cell polarity protein 2)
- PDP1 (pyruvate dehydrogenase phosphatase catalytic subunit 1)
- ROS1 (ROS proto-oncogene 1, receptor tyrosine kinase)
- CD177 (CD177 molecule)
- PPL (periplakin)
- SSTR3 (somatostatin receptor 3)
- PKD1 (polycystin 1, transient receptor potential channel interacting)
- DGCR8 (DGCR8 microprocessor complex subunit)
- OSTC (oligosaccharyltransferase complex non-catalytic subunit)
- CDC34 (cell division cycle 34, ubiquitin conjugating enzyme)
- CILK1 (ciliogenesis associated kinase 1)
- FOXJ1 (forkhead box J1)
- DISC1 (DISC1 scaffold protein)
- PALS1 (protein associated with LIN7 1, MAGUK p55 family member)
- ENTPD2 (ectonucleoside triphosphate diphosphohydrolase 2)
- MADCAM1 (mucosal vascular addressin cell adhesion molecule 1)
- AKAP1 (A-kinase anchoring protein 1)
- MYO1B (myosin IB)
- PHF12 (PHD finger protein 12)
- PRMT1 (protein arginine methyltransferase 1)
- RFX1 (regulatory factor X1)
- CRYGD (crystallin gamma D)
- RAB3D (RAB3D, member RAS oncogene family)
- DROSHA (drosha ribonuclease III)
- AURKA (aurora kinase A)
- IL13 (interleukin 13)

Gene set: ciliary cytoplasm
All of the contents of a cilium, excluding the plasma membrane surrounding the cilium. (Gene Ontology, GO_0097014)
